# Severe Combined Immunodeficiency (absent T absent B cells)

Organism: Homo sapiens
Source: PanelApp Australia gene panels (green: diagnostic grade; amber: borderline; red: low evidence)

This panel was originally developed for the Melbourne Genomics Immunology Flagship by Dr Vanessa Bryant (Walter and Eliza Hall Institute) and Dr Charlotte Slade (Royal Melbourne Hospital). It is currently maintained by VCGS. Updated with the 2019 International Union of Immunological Societies Committee classification, Tangye et al.

Genes on the panel (13):
- ADA (adenosine deaminase): green, (biallelic; Severe combined immunodeficiency due to ADA deficiency, MIM# 102700; MONDO:0007064) PMID:3007108 PMID:3475710
- AK2 (adenylate kinase 2): green, (biallelic; Reticular dysgenesis MIM# 267500; MONDO:0009973) PMID:19043417 PMID:19043416
- DCLRE1C (DNA cross-link repair 1C): green, (biallelic; Severe combined immunodeficiency due to DCLRE1C deficiency, MONDO:0011225)
- LCP2 (lymphocyte cytosolic protein 2): amber, (biallelic; Immunodeficiency 81, MIM# 619374; Severe combined immunodeficiency) PMID:33231617
- LIG1 (DNA ligase 1): green, (biallelic; Immunodeficiency 96, MIM# 619774)
- LIG4 (DNA ligase 4): green, (biallelic; LIG4 syndrome MIM# 606593; T-/B-lymphocytopaenia) PMID:27717373 PMID:10911993
- NHEJ1 (non-homologous end joining factor 1): green, (biallelic; Severe combined immunodeficiency with microcephaly, growth retardation, and sensitivity to ionizing radiation, MIM# 611291; MONDO:0012650) PMID:16439204 PMID:16439205
- NUDCD3 (NudC domain containing 3): green, (biallelic; Severe combined immunodeficiency; omenn syndrome)
- PRKDC (protein kinase, DNA-activated, catalytic subunit): green, (biallelic; Immunodeficiency 26, with or without neurologic abnormalities MIM# 615966; Absent T and B cells) PMID:19075392 PMID:23722905
- PSMB10 (proteasome 20S subunit beta 10): red, (monoallelic; Severe combined immunodeficiency, MONDO:0015974, PSMB10-related) PMID:38503300
- RAC2 (Rac family small GTPase 2): green, (monoallelic; SCID; recurrent bacterial and viral infections) PMID:32198141 PMID:31919089
- RAG1 (recombination activating 1): green, (biallelic; Recombinase activating gene 1 deficiency MONDO:0000572) PMID:26689875 PMID:26186701
- RAG2 (recombination activating 2): green, (biallelic; Recombinase activating gene 2 deficiency MONDO:0000573) PMID:26996199

Parent terms: is a Immunological disorders
